Organism: Mus musculus
Source: MSigDB 2026.2.Mm, Mammalian Phenotype Ontology

Members (25):
- Ank1 (ankyrin 1, erythroid)
- Asnsd1 (asparagine synthetase domain containing 1)
- Bag3 (BCL2-associated athanogene 3)
- Cfl2 (cofilin 2, muscle)
- Coq8a (coenzyme Q8A)
- Des (desmin)
- Dmd (dystrophin, muscular dystrophy)
- Dysf (dysferlin)
- Epg5 (ectopic P-granules 5 autophagy tethering factor)
- Fkrp (fukutin related protein)
- Flnc (filamin C, gamma)
- Hprt1 (hypoxanthine phosphoribosyltransferase 1)
- Hspb8 (heat shock protein family B (small) member 8)
- Klhl31 (kelch-like 31)
- Large1 (LARGE xylosyl- and glucuronyltransferase 1)
- Myh4 (myosin, heavy polypeptide 4, skeletal muscle)
- Mymx (myomixer, myoblast fusion factor)
- Myof (myoferlin)
- Orai1 (ORAI calcium release-activated calcium modulator 1)
- Pacsin3 (protein kinase C and casein kinase substrate in neurons 3)
- Pfkm (phosphofructokinase, muscle)
- Ryr1 (ryanodine receptor 1, skeletal muscle)
- Sgcb (sarcoglycan, beta (dystrophin-associated glycoprotein))
- Synm (synemin, intermediate filament protein)
- Zfp106 (zinc finger protein 106)

Set: MP_SKELETAL_MUSCLE_FIBER_DEGENERATION
pathological deterioration of skeletal muscle fiber tissue, often accompanied by loss of function
Exact source: MP:0009412
